NAD-dependent histone decrotonylase activity (GO:0160012)
Homo sapiens, miEAA, GO Annotations indirect mature

microRNAs (37):
- hsa-miR-34a-5p
- hsa-miR-4474-5p
- hsa-miR-138-5p
- hsa-miR-331-3p
- hsa-miR-22-3p
- hsa-miR-132-3p
- hsa-miR-520c-3p
- hsa-miR-126-3p
- hsa-miR-192-5p
- hsa-miR-449b-5p
- hsa-miR-200c-3p
- hsa-miR-449a
- hsa-let-7c-5p
- hsa-miR-128-3p
- hsa-miR-199a-5p
- hsa-miR-29c-3p
- hsa-miR-155-5p
- hsa-miR-215-5p
- hsa-miR-124-3p
- hsa-miR-373-3p
- hsa-miR-181a-5p
- hsa-miR-181c-5p
- hsa-miR-543
- hsa-miR-34a-3p
- hsa-miR-133b
- hsa-miR-23b-3p
- hsa-miR-548at-5p
- hsa-miR-142-5p
- hsa-miR-216a-5p
- hsa-miR-199b-5p
- hsa-miR-181b-5p
- hsa-miR-221-3p
- hsa-miR-9-5p
- hsa-miR-204-5p
- hsa-miR-92a-3p
- hsa-miR-155-3p
- hsa-miR-217-5p
